H4K20me1 osteoblast hg19
Homo sapiens, Enrichr library ENCODE Histone Modifications 2015

Set type: genes marked by a histone modification in a cell type, from ChIP-seq
Resource: http://genome.ucsc.edu/ENCODE/downloads.html

Genes (1999):
AARSD1, ABCA15P, ABCA7, ABCC10, ABCC4, ABCG1, ABHD11, ABHD18, ABHD2, ABL2, ABTB1, ACAD10, ACAD11, ACBD4, ACO2, ACOX1, ACP1, ACSL6, ACTL6A, ACTR5, ACY1, ACYP1, ADAMTS13, ADAMTS8, ADAT1,
ADCYAP1, ADGRE5, ADHFE1, ADIRF, ADORA1, ADPGK, ADPRS, ADRB3, AFG2A, AGAP11, AGBL2, AGGF1, AHCYL2, AHI1, AHI1-DT, AHNAK2, AHRR, AHSA1, AIF1L, AIP, AIRIM, AKR1A1, AKTIP, ALCAM, ALDH2,
ALDH3A2, ALDH6A1, ALG12, ALK, ALKBH1, ALKBH4, ALKBH6, ALOXE3, AMN, ANAPC16, ANKDD1A, ANKLE2, ANKRD13A, ANKRD18DP, ANKRD39, ANKRD42, ANXA7, AOC2, AP2A2, APOM, APPL1, APRT, AQP11, AQR, ARAF,
ARB2A, ARGFXP2, ARHGAP1, ARHGAP18, ARHGAP35, ARHGAP4, ARHGEF16, ARK2C, ARL4D, ARMC10, ARMC6, ARMCX6, ARPC1A, ARRB2, ARRDC2, ARRDC3, ARV1, ASB13, ASB16-AS1, ASCC1, ASIC3, ASL, ASMT, ASNSD1, ASTL,
ATAD1, ATAD3B, ATF1, ATF4, ATG2A, ATG4D, ATMIN, ATP13A1, ATP13A2, ATP5F1D, ATP5F1E, ATP5MGL, ATP5PB, ATP6AP1, ATP6V1B1, ATP6V1E1, ATPAF2, ATR, ATRIP, ATXN2L, ATXN7L3, AVL9, AVPI1, B3GAT3, B3GLCT,
BACE1, BAP1, BARHL2, BCDIN3D, BCKDHB, BCKDK, BCL2L12, BCL3, BCL7B, BCL9L, BCLAF3, BCS1L, BDNF, BEND3, BICDL1, BLMH, BLOC1S6, BLVRB, BMF, BORCS8, BORCS8-MEF2B, BRAP, BRF1, BRF2, BRICD5,
BRK1, BRMS1L, BRS3, BSDC1, BTBD6, BTD, BTF3L4, BUD13, BUD23, C11orf42, C15orf40, C17orf58, C18orf32, C18orf63, C19orf48P, C19orf53, C1orf122, C1orf174, C1QBP, C1QTNF4, C20orf141, C20orf204, C21orf91, C22orf23, C2CD4D,
C8orf33, C9orf43, CA5B, CABIN1, CACTIN, CAMK2N1, CAMLG, CANT1, CANX, CARM1, CARMIL3, CARNS1, CASP2, CASP8AP2, CATSPER2P1, CBFA2T2, CBY1, CCDC117, CCDC134, CCDC138, CCDC51, CCDC59, CCDC61, CCDC82, CCDC85B,
CCDC86, CCDC92, CCL19, CCL2, CCND1, CCNF, CCT2, CCT4, CCT6A3P, CD24, CD7, CDAN1, CDC25B, CDC27, CDC37, CDCA8, CDHR5, CDIPT, CDK10, CDK19, CDK2AP2, CDKL5, CDRT4, CDX4, CEACAM1,
CENPC, CENPP, CEP104, CEP112, CEP131, CEP250, CEP76, CEP78, CEP95, CES2, CFAP298, CFAP36, CFAP410, CFAP57, CFAP58, CFL1P1, CFLAR-AS1, CHAC2, CHCHD2, CHD1, CHERP, CHKA, CHMP1B, CHPT1, CHRD,
CHRNA9, CHRNE, CHST12, CHSY3, CHURC1, CHURC1-FNTB, CIAO2B, CIDECP1, CIMIP2C, CKB, CLCN2, CLCN6, CLDN2, CLIC3, CLK2, CLMN, CLP1, CLPTM1L, CLPX, CLU, CMTM4, CNDP2, CNGA2, CNGA3, CNN2,
CNNM2, CNPY4, CNTN2, CNTNAP1, COA3, COA4, COA5, COMP, COPE, COPRS, COPS7B, COPZ2, CORO1A, CORO1B, COX6A1, COX7C, CPAP, CPLX1, CPNE3, CPOX, CPSF1, CPSF7, CPT1B, CRACR2B, CRAMP1,
CRBN, CREG2, CRIPAK, CRIPT, CRISPLD2, CRK, CRYBB2P1, CSRP1, CSRP3, CSTF2T, CTSA, CUL2, CWC15, CWC25, CXADR, CXCR3, CYB5D1, CYBA, CYCS, CYLD, CYTH2, DAB2IP, DAGLB, DANCR, DAP3,
DBX1, DCAF1, DCAF11, DCAF15, DCAF16, DCAKD, DCBLD1, DCPH1, DCTN2, DDAH2, DDX1, DDX10, DDX19A, DDX27, DDX46, DDX47, DDX49, DDX52, DDX56, DEAF1, DEF8, DEGS1, DELE1, DENND5A, DENND6B,
DENR, DESI1, DFFB, DGCR6L, DHFR, DHH, DHX30, DHX40, DHX8, DIAPH1, DIMT1, DKK2, DMAC2L, DNAAF2, DNAI7, DNAJA1, DNAJA3, DNAJB14, DNAJB2, DNAJB5, DNAJC16, DNAJC18, DNAJC30, DNAJC8, DNAL4,
DNASE1L1, DNASE1L2, DND1, DNMT1, DOLK, DOP1B, DPF2, DPH7, DPM3, DPP8, DPP9, DPRXP4, DPY30, DRAM1, DRD3, DRD4, DRG1, DSCR9, DST, DUS3L, DUSP12, DUSP14, DUSP2, DUSP5, DVL2,
E4F1, EBNA1BP2, ECE1, ECH1, ECI1, ECSIT, EDF1, EDNRA, EDRF1, EEIG2, EFR3B, EHD2, EID2, EID2B, EIF2AK1, EIF3G, EIF6, ELF3, EMC1, EMC6, EME1, EME2, EMG1, EML6, ENDOV,
ENO2, ENOSF1, ENTREP3, ENY2, EP400P1, EPB41L5, EPN1, ERC1, ERI1, ERMAP, ERMP1, ESPN, ETFA, ETFRF1, ETHE1, EVL, EXOSC6, FAF2, FAM124A, FAM168B, FAM220A, FAM234A, FAM47E-STBD1, FAM76B, FAM78A,
FANCD2, FANCM, FARSA, FAS, FASTK, FBL, FBRS, FBXL12, FBXL13, FBXL14, FBXL18, FBXL19, FBXL20, FBXO2, FBXO22-AS1, FBXO41, FBXO45, FBXO46, FCRLA, FEN1, FEZ2, FGF17, FGFR1OP2, FHIP1A, FHL3,
FIBP, FILIP1L, FIS1, FITM2, FIZ1, FKBP10, FKBP1AP1, FLJ37035, FLJ44511, FLT1, FLVCR1, FLVCR1-DT, FLYWCH1, FNBP4, FNDC5, FOSB, FOXB2, FOXC1, FOXE1, FOXM1, FRAT2, FRMPD1, FSAF1, FSCN1, FTH1,
FUCA1, FUT2, FXYD6, FXYD6-FXYD2, G6PD, GABARAP, GABBR2, GABPB1, GAD1, GADD45B, GAL, GALM, GALNS, GALNT11, GALNT12, GALNT15, GALNT4, GAPVD1, GASK1A, GATAD1, GCAT, GCDH, GCLC, GDAP1L1, GDAP2,
GDF15, GDI1, GDPD2, GDPD3, GEMIN7, GET1, GET3, GFER, GFI1, GFOD2, GFUS, GGT7, GHRLOS, GID4, GIGYF1, GINM1, GJA3, GJC2, GLE1, GLIS2, GMCL1, GNG10, GNPAT, GNPDA1, GNRH1,
GNS, GOLGA2, GON7, GOT1, GPAA1, GPATCH11, GPN2, GPR107, GPR135, GPR146, GPR82, GPX1, GRAMD1A, GRIN1, GRIPAP1, GRN, GRPEL2, GRSF1, GSN, GSTO2, GSX2, GTF2F1, GTPBP4, GYS1, H1-2,
H1-4, H2AC11, H2AC7, H2AC8, H2AZ2, H2BC11, H2BC5, H2BC7, H2BC8, H2BW1, H3C10, H3C3, H3C4, H4C12, H4C16, H4C2, H4C4, H4C8, HACL1, HAUS2, HBM, HCG25, HCG26, HCN2, HDAC10,
HDHD3, HDHD5, HDHD5-AS1, HEATR5B, HECTD2, HECTD3, HECTD4, HELZ2, HERC3, HES7, HEXD, HEY1, HHEX, HIF1AN, HILPDA, HINFP, HK3, HLTF, HMGB1, HMGN4, HMOX1, HNRNPH1, HNRNPU, HNRNPUL1, HOOK2,
HOPX, HOTAIRM1, HOXA1, HOXA6, HOXB13, HOXB6, HPD, HPS1, HRH3, HS2ST1, HSBP1, HSD17B1, HSH2D, HSPA12A, HSPA13, HSPD1, HSPE1, HSPE1-MOB4, HTR5A, HUS1B, HYAL3, IARS2, ICAM5, ID1, ID2,
IDH2, IDH3A, IDH3B, IDUA, IER3, IER5L, IFI30, IFITM3, IFT140, IGFBP5, IKZF5, IL17D, ILF2, INA, INAFM1, ING3, ING5, INPP5J, INPP5K, INSR, INTS13, INTS15, INTS8, IPO4, IQCK,
IQCN, IRF3, IRF7, IRF9, IRGM, IRX3, ITFG1, JADE3, JMJD6, JPT2, JRKL, JUNB, KANSL2, KAT6B, KAT7, KAT8, KAZALD1, KBTBD4, KCNB1, KCNC1, KCNF1, KCNH6, KCNJ14, KCNJ6, KCNK4,
KCNS2, KCTD12, KCTD13, KCTD18, KCTD7, KDM4D, KDM6B, KHDC4, KIF3B, KLC4, KLF10, KLHDC3, KLHL20, KLHL26, KLHL28, KLHL4, KLHL40, KLHL41, KNSTRN, KPNA2, KRI1, KRT8, KRTAP5-5, KRTCAP2, KSR1,
L2HGDH, LAMA5, LAPTM4B, LBX1, LEF1, LENG9, LEO1, LETMD1, LGALS1, LGALS13, LIMA1, LINC00092, LINC00114, LINC00229, LINC00273, LINC00323, LINC00596, LINC00685, LINC00852, LINC01011, LINC02716, LINC03042, LINGO4, LIPG, LLPH,
LMAN2L, LMNTD2, LMO1, LMTK2, LOC100009676, LOC100128071, LOC100128191, LOC100128531, LOC100128573, LOC100128640, LOC100129196, LOC100129387, LOC100129716, LOC100130386, LOC100130581, LOC100131089, LOC100131094, LOC100131691, LOC100133286, LOC100133612, LOC100271836, LOC100287559, LOC100289341, LOC100293516, LOC100294362,
LOC100306951, LOC100505678, LOC100505806, LOC100505826, LOC100506033, LOC100506071, LOC100506083, LOC100506233, LOC100506462, LOC100506469, LOC100506472, LOC100506540, LOC100506548, LOC100507034, LOC100507066, LOC100507091, LOC100507178, LOC100507246, LOC100507331, LOC100507392, LOC100507564, LOC100507584, LOC100652768, LOC149086, LOC152217,
LOC155060, LOC283089, LOC283738, LOC284023, LOC284801, LOC285456, LOC285954, LOC286135, LOC338963, LOC389791, LOC400550, LOC401588, LOC401980, LOC440131, LOC440356, LOC646471, LOC646851, LOC646862, LOC647979, LOC653160, LONP1, LOXL4, LPCAT4, LRATD1, LRFN3,
LRIG2, LRRC57, LRRFIP2, LRRN2, LRRN3, LRWD1, LTBR, LTF, LTO1, LURAP1, LY6E, LYSET, LYSMD1, M6PR, MAF1, MAGOH, MAGT1, MAK, MAN1B1, MAN1C1, MAN2A2, MAN2B2, MAN2C1, MAP3K10, MAP3K8,
MAP4K2, MAP7, MARCHF3, MARK3, MAST1, MATN1, MAVS, MBD1, MCAT, MCEE, MCMBP, MCOLN1, MCRIP1, MDH1, MDN1, MEA1, MEAF6, MED1, MED12, MED15, MED19, MED30, MED4, MEF2B, MERTK,
METRN, METTL23, METTL25, METTL2B, MFAP1, MFF, MFN1, MFSD8, MGAT2, MGAT5B, MGC15885, MIB2, MIEN1, MIGA2, MIMS1, MINDY2, MIR1181, MIR1227, MIR1238, MIR1248, MIR1249, MIR1256, MIR1280, MIR1286, MIR1288,
MIR129-1, MIR1304, MIR1324, MIR1469, MIR1470, MIR148A, MIR152, MIR1539, MIR181A1, MIR181A2, MIR181B2, MIR186, MIR210, MIR210HG, MIR22, MIR223, MIR23A, MIR23AHG, MIR24-2, MIR2682, MIR26B, MIR27A, MIR301A, MIR3064, MIR30C2,
MIR3130-1, MIR3130-2, MIR3146, MIR3151, MIR3162, MIR3187, MIR3189, MIR3192, MIR3193, MIR324, MIR33A, MIR3609, MIR3648-1, MIR3654, MIR3656, MIR3658, MIR3676, MIR3677, MIR3687, MIR3918, MIR3944, MIR4253, MIR4285, MIR4292, MIR4295,
MIR4312, MIR4322, MIR4449, MIR4479, MIR4482, MIR4492, MIR449A, MIR449B, MIR4521, MIR4530, MIR4531, MIR4638, MIR4639, MIR4642, MIR4646, MIR4649, MIR4658, MIR4667, MIR4676, MIR4690, MIR4701, MIR4715, MIR4721, MIR4730, MIR4745,
MIR4746, MIR4754, MIR4755, MIR4764, MIR4766, MIR4769, MIR504, MIR5047, MIR548AI, MIR548K, MIR550A1, MIR550B1, MIR553, MIR570, MIR585, MIR611, MIR643, MIR644A, MIR648, MIR663A, MIR7-3HG, MIR760, MIR764, MIR769, MIR877,
MIR9-1, MIR9-2, MIR9-2HG, MIR9-3, MIR92B, MIR937, MIR940, MIR942, MIR99AHG, MIRLET7A1, MIRLET7F1, MLLT10P1, MMP11, MMP24, MNS1, MOAP1, MOB3C, MOGS, MPHOSPH10, MPHOSPH6, MPHOSPH8, MPI, MPV17L2, MRGPRX1, MRI1,
MRM1, MROH6, MROH8, MRPL10, MRPL14, MRPL17, MRPL2, MRPL20, MRPL27, MRPL41, MRPL42, MRPL44, MRPL50, MRPL51, MRPL58, MRPS12, MRPS31, MRPS34, MRTO4, MS4A10, MSH2, MSH3, MT1E, MT2A, MTCH2,
MTHFR, MTM1, MTPAP, MTRES1, MTRFR, MUTYH, MXD1, MXD3, MXRA7, MYBBP1A, MYL12B, MYT1, NAA25, NAA38, NAA50, NAA80, NADSYN1, NAE1, NANS, NAPRT, NARF, NAXE, NBPF15, NCAPD2, NCAPG,
NCBP2, NCMAP, NDUFAB1, NDUFAF8, NDUFB8, NDUFC2, NDUFC2-KCTD14, NDUFS3, NDUFS4, NDUFS5, NDUFV3, NECAP1, NECTIN2, NEDD4, NEDD4L, NELFB, NEURL1B, NEURL2, NEURL4, NEUROG2, NFATC2IP, NGRN, NHEJ1, NHERF2, NHLRC3,
NHSL1-AS1, NICOL1, NIFK, NIM1K, NIPA2, NIPSNAP1, NKD2, NKX2-3, NKX2-6, NLK, NME1, NME1-NME2, NME3, NMT1, NOC3L, NOL11, NOL12, NOL8, NOL9, NOLC1, NOP10, NOS1AP, NOSIP, NOTCH2, NPAS4,
NPDC1, NPLOC4, NPM3, NPTX1, NR1D1, NR1H2, NSMCE4A, NTAN1, NTHL1, NUBP2, NUDCD1, NUDT14, NUDT15, NUDT9, NUP188, NUP205, NUP214, NUP50, NXF1, ODAD3, OGDH, OGFOD2, OGFOD3, OLIG1, OR56B1,
ORC3, OS9, OSGIN1, OSTM1, OTP, OTUD1, P2RY11, PAAF1, PABIR2, PACC1, PACS1, PACS2, PALD1, PALM2AKAP2, PAQR3, PAQR4, PAQR7, PARL, PARVG, PASK, PATZ1, PAXBP1-AS1, PAXX, PBDC1, PCCB,
PCDH9, PCED1A, PCMT1, PCNP, PCYOX1, PDCD11, PDCD7, PDE4A, PDGFA, PDHA1, PDIA3, PDK1, PDPK1, PDXDC2P, PET100, PEX14, PEX39, PFKL, PFKM, PGAM5, PGD, PGP, PGPEP1, PHAX, PHB1,
PHB2, PHF5A, PHF7, PIGF, PIGH, PIGM, PIGU, PIK3R2, PINK1, PIP4P1, PIP5KL1, PITHD1, PITX1, PIWIL2, PKD2L1, PLA2G3, PLAT, PLCD1, PLCD3, PLCE1, PLCL1, PLEKHD1, PLEKHJ1, PLEKHO2, PLIN2,
PLIN3, PLK3, PLK5, PLPBP, PLPPR2, PLXNB1, PLXNB3, PLXNC1, PMM1, PMS2P3, PNKP, PNRC2, POC1B, POC1B-GALNT4, PODNL1, PODXL, PODXL2, POLB, POLD4, POLDIP3, POLE3, POLH, POLR1F, POLR1G, POLR2D,
POLR2F, POLR2H, POLR2I, POLR2J4, POLR3A, POLR3H, POLRMT, POU3F2, POU4F2, POU4F3, PPIL6, PPM1F, PPM1G, PPM1L, PPP1R13L, PPP1R14B, PPP1R35, PPP1R3C, PPP1R7, PRDM10-DT, PRDM6, PRDX2, PRDX5, PRELID2, PRKAR2B,
PRKCI, PRKCSH, PRMT1, PRMT6, PRMT9, PRNT, PROB1, PROCA1, PROSER1, PROSER3, PRP4K, PRPF18, PRPF6, PRPH, PRR20B, PRR20C, PRR25, PRSS53, PRSS56, PRTG, PRUNE1, PRUNE2, PSMA3, PSMA5, PSMB3,
PSMC3IP, PSMC4, PSMD9, PSME1, PSME3, PSME3IP1, PTGER4, PTGES2, PTOV1, PTPN6, PTPN9, PTPRCAP, PTPRH, PVALB, PVR, PWWP2B, PYGO2, PYROXD2, QPCTL, RAB18, RAB1B, RAB2B, RAB37, RAB3A, RAB40A,
RAB40B, RAB40C, RAB41, RAB4B, RAB4B-EGLN2, RAB5C, RAB5IF, RAB8A, RABEP2, RAD9B, RADIL, RALB, RALGAPA1, RAP1GDS1, RARS2, RASA3, RASSF7, RAVER1, RBM6, RBMXL3, RC3H1, REEP2, REP15, REPIN1, RESP18,
RETREG3, REX1BD, REXO4, RFX1, RFX7, RFXANK, RGS2, RHNO1, RHOT1, RIF1, RILP, RIMOC1, RIN1, RIOK2, RMND1, RMND5A, RNASE13, RNF103-CHMP3, RNF167, RNF168, RNF181, RNF216P1, RNF25, RNF26, RNF31,
RNF41, RNFT1, RNFT2, RNMT, RNPEP, RNU12, ROBO3, ROCK1P1, RP2, RPA3, RPL14, RPL19, RPL23A, RPL24, RPL27, RPL29, RPL34, RPL36A, RPL36A-HNRNPH2, RPL36AL, RPL41, RPN2, RPP30, RPS13, RPS16,
RPS20, RPS21, RPS25, RPS26, RPS27, RPS3A, RPS5, RPS6KA1, RPS6KA4, RPS6KB1, RPS6KB2, RPSA, RRAGC, RRP12, RSPH9, RSPRY1, RTBDN, RTL8A, RTN2, RUFY2, RUNDC1, RUVBL2, RXFP4, SAE1, SAMD1,
SAP30, SARAF, SARS2, SAT2, SAYSD1, SBDS, SCAMP2, SCAP, SCARNA1, SCARNA11, SCARNA12, SCARNA18, SCARNA20, SCARNA9L, SCD, SCN5A, SCNM1, SCO2, SCP2, SCRIB, SCT, SDC4, SDHAF1, SDHAF2, SDHC,
SDHD, SEC11C, SEC14L5, SEC24C, SEC61A2, SELENOF, SELENOS, SEMA5A, SENP1, SENP3, SENP3-EIF4A1, SEPHS2, SERF2, SERPINA7, SERPINE1, SERTAD1, SEZ6L2, SF3B5, SF3B6, SGSH, SH2B1, SH2D7, SH3BGRL3, SH3GL3, SH3GLB2,
SH3KBP1, SH3YL1, SHANK1, SHARPIN, SHISA5, SHOX2, SIM1, SIN3A, SIN3B, SIPA1, SIRT7, SIX1, SKA3, SKOR1, SLBP, SLC10A1, SLC13A3, SLC15A1, SLC16A4, SLC16A8, SLC19A2, SLC1A1, SLC25A11, SLC25A25, SLC25A33,
SLC25A39, SLC25A5-AS1, SLC26A10P, SLC26A11, SLC26A2, SLC26A4, SLC27A1, SLC27A2, SLC27A3, SLC2A3, SLC2A8, SLC30A9, SLC33A2, SLC35E1, SLC38A7, SLC41A2, SLC45A4, SLC6A20, SLC6A5, SLC9A6, SLIRP, SMC1A, SMG6, SMG8, SMIM14,
SMIM29, SNAI3, SNAP23, SNAPC5, SNAPIN, SNHG32, SNIP1, SNORA13, SNORA17A, SNORA17B, SNORA18, SNORA23, SNORA26, SNORA31, SNORA33, SNORA3A, SNORA3B, SNORA4, SNORA40, SNORA44, SNORA46, SNORA50C, SNORA51, SNORA53, SNORA55,
SNORA58, SNORA5A, SNORA5B, SNORA5C, SNORA6, SNORA61, SNORA62, SNORA63, SNORA68, SNORA69, SNORA70, SNORA71B, SNORA74A, SNORA7B, SNORA81, SNORD10, SNORD100, SNORD104, SNORD11, SNORD111B, SNORD114-2, SNORD116-23, SNORD116-24, SNORD116-3, SNORD116-9,
SNORD117, SNORD11B, SNORD126, SNORD138, SNORD15B, SNORD16, SNORD18A, SNORD18B, SNORD18C, SNORD1A, SNORD1B, SNORD1C, SNORD21, SNORD22, SNORD28, SNORD29, SNORD30, SNORD31, SNORD32A, SNORD33, SNORD34, SNORD35A, SNORD35B, SNORD38A, SNORD38B,
SNORD42A, SNORD42B, SNORD44, SNORD46, SNORD47, SNORD48, SNORD4A, SNORD4B, SNORD5, SNORD52, SNORD54, SNORD56, SNORD57, SNORD58C, SNORD73A, SNORD77, SNORD78, SNORD79, SNORD80, SNORD81, SNORD82, SNORD83A, SNORD83B, SNORD86, SNORD87,
SNORD88A, SNORD88B, SNORD88C, SNORD9, SNORD97, SNORD99, SNRNP200, SNRNP27, SNRPB2, SNRPE, SNX14, SNX22, SOD2, SOX15, SOX4, SPAG9, SPATA24, SPATA2L, SPECC1L, SPEF1, SPIDR, SPIRE2, SPNS2, SPOP, SPR,
SPRING1, SPRYD7, SPSB3, SPTB, SPTBN4, SPTY2D1, SRGN, SRP14, SRP72, SRR, SRXN1, SSB, SSH1, SSR2, SSTR3, ST6GALNAC4, STARD4, STARD7, STBD1, STIP1, STK25, STK32B, STK36, STK4, STK40,
STOML2, STPG4, STRIP2, STX12, STX4, STX5, SUDS3, SUGP2, SUPT4H1, SUPV3L1, SVBP, SVIL, SWI5, SYAP1, SYDE1, SYMPK, SYNE2, SYNE3, SYNGR2, SYNJ1, TAF12, TAF13, TAF1C, TAF6, TAF8,
TAFAZZIN, TAL1, TAOK2, TARBP2, TAX1BP3, TBC1D13, TBC1D2, TBC1D22A, TBC1D25, TBC1D3, TBC1D3F, TBC1D8, TBCB, TBCC, TBCE, TBK1, TC2N, TCEA2, TCEAL1, TCEAL3, TCEAL4, TCFL5, TCP11L2, TECPR1, TEF,
TEKT4P2, TEN1, TEN1-CDK3, TEPSIN, TET3, TFCP2, TFIP11, TGIF2-RAB5IF, THAP1, THAP3, THG1L, THPO, THSD1P1, TIAL1, TICAM1, TIGAR, TIGD3, TIMCC, TIMM13, TIMM29, TIMM44, TIMM50, TIMM8A, TIMM8B, TLX1,
TLX1NB, TM4SF1, TMA7, TMC4, TMC8, TMED1, TMED4, TMEM106B, TMEM115, TMEM120B, TMEM14A, TMEM150A, TMEM151B, TMEM163, TMEM178A, TMEM183A, TMEM183BP, TMEM200A, TMEM216, TMEM223, TMEM237, TMEM250, TMEM258, TMEM37, TMEM38B,
TMEM50A, TMEM59, TMEM63B, TMEM80, TMEM95, TMSB10, TMSB4X, TMTC4, TMX1, TMX2, TMX2-CTNND1, TOGARAM1, TOMM22, TOMM40, TOP1MT, TOR1A, TOR1AIP1, TOR1B, TOX4, TP53, TPGS1, TRAF2, TRAFD1, TRANK1, TRAPPC2L,
TRAPPC4, TRAPPC6B, TRAPPC8, TRIM24, TRIM3, TRIM36, TRIM38, TRIM54, TRIM68, TRIOBP, TRIP6, TRMT10C, TRMT112, TRPC1, TRPC7, TRPM4, TRPM7, TSACC, TSC2, TSFM, TSPEAR, TSSK3, TTC13, TTC39B, TTC9B,
TTC9C, TTF1, TTLL12, TTPAL, TUBB2A, TUBD1, TUBG1, TUBGCP2, TUFM, TULP4, TUSC2, TWF1, TWSG1, TYMP, U2AF1L4, UBA2, UBA52, UBE2M, UBE2QL1, UBQLN4, UBR7, UBXN2A, UCN, UCP1, UEVLD,
ULK4, UNC13B, UNC50, UNC5C, UPK3A, UQCC6, UQCRBP1, UQCRC1, UROD, USF1, USF2, USO1, USP16, USP21, USP26, USP39, USP42, USP8, UTP18, UTP6, VCPKMT, VEGFA, VGLL3, VIPAS39, VPS13D,
VPS16, VPS29, VPS33B, VPS36, VPS4A, VPS4B, VPS72, WAPL, WBP2, WDPCP, WDR11, WDR25, WDR3, WDR6, WDR77, WDR83OS, WHAMM, WIPF2, WIZ, WNK4, WNT10A, WNT9A, WRAP53, WTIP, XAB2,
XKR7, XPO5, XRCC6, XRN2, XYLB, YEATS4, YIPF2, YRDC, YTHDC2, YY1AP1, ZBTB11, ZBTB17, ZBTB18, ZBTB26, ZBTB41, ZBTB45, ZC3H10, ZCCHC18, ZCCHC3, ZDHHC8BP, ZER1, ZFAND1, ZFAND2B, ZFP41, ZFP82,
ZFYVE1, ZFYVE26, ZFYVE27, ZIC5, ZKSCAN1, ZNF106, ZNF136, ZNF14, ZNF141, ZNF142, ZNF160, ZNF17, ZNF174, ZNF180, ZNF189, ZNF20, ZNF205, ZNF205-AS1, ZNF212, ZNF251, ZNF252P, ZNF252P-AS1, ZNF280C, ZNF304, ZNF35,
ZNF354C, ZNF398, ZNF408, ZNF415, ZNF417, ZNF425, ZNF44, ZNF445, ZNF48, ZNF491, ZNF511, ZNF512B, ZNF526, ZNF548, ZNF555, ZNF557, ZNF574, ZNF579, ZNF581, ZNF584, ZNF587, ZNF595, ZNF622, ZNF639, ZNF646,
ZNF653, ZNF664-FAM101A, ZNF664, ZNF668, ZNF669, ZNF670, ZNF670-ZNF695, ZNF674, ZNF682, ZNF691, ZNF70, ZNF701, ZNF709, ZNF718, ZNF768, ZNF771, ZNF773, ZNF776, ZNF784, ZNF844, ZNF862, ZNHIT2, ZNRF3, ZSCAN32
